Organism: Sus scrofa
Source: Gene Ontology annotations
Aspect: biological process
Evidence codes: IEA electronic annotation

Genes annotated directly: involved in, IEA (6):
- JADE3 (jade family PHD finger 3)
- JADE1 (jade family PHD finger 1)
- MEAF6 (MYST/Esa1 associated factor 6)
- ING5 (inhibitor of growth family member 5)
- CDKN1A (cyclin dependent kinase inhibitor 1A)
- ACRBP (acrosin binding protein)

Further genes annotated to more specific terms (27):
- GNL3L (G protein nucleolar 3 like)
- LOC102165761 (heterogeneous nuclear ribonucleoprotein U)
- TNKS (tankyrase)
- STN1 (STN1 subunit of CST complex)
- TINF2 (TERF1 interacting nuclear factor 2)
- TERF1 (telomeric repeat binding factor 1)
- DCP2 (decapping mRNA 2)
- PTGES3 (prostaglandin E synthase 3)
- TERF2 (telomeric repeat binding factor 2)
- PDGFB (platelet derived growth factor subunit B)
- ACD (ACD shelterin complex subunit and telomerase recruitment factor)
- PRKD2 (protein kinase D2)
- TEN1 (TEN1 subunit of CST complex)
- HGF (hepatocyte growth factor)
- NOX4 (NADPH oxidase 4)
- PDGFRB (platelet derived growth factor receptor beta)
- CTC1 (CST telomere replication complex component 1)
- NIBAN2 (niban apoptosis regulator 2)
- POT1 (protection of telomeres 1)
- FBXO4 (F-box protein 4)
- NAT10 (N-acetyltransferase 10)
- FGFR4 (fibroblast growth factor receptor 4)
- DACH1 (dachshund family transcription factor 1)
- HNRNPA1 (heterogeneous nuclear ribonucleoprotein A1)
- PIF1 (PIF1 5'-to-3' DNA helicase)
- ATM (ATM serine/threonine kinase)
- PARN (poly(A)-specific ribonuclease)

GO term: regulation of DNA biosynthetic process
Any process that modulates the frequency, rate or extent of DNA biosynthetic process.
Identifier: GO:2000278
Synonyms: regulation of DNA anabolism; regulation of DNA biosynthesis; regulation of DNA formation; regulation of DNA synthesis
Parent terms: is a regulation of macromolecule biosynthetic process; is a regulation of DNA metabolic process
Regulates: regulates DNA biosynthetic process
Child terms with annotated genes: regulation of telomere maintenance via telomerase (19); negative regulation of DNA biosynthetic process (17); positive regulation of DNA biosynthetic process (13)
